Organism: Rattus norvegicus
Source: Gene Ontology annotations
Aspect: biological process
Evidence codes: IBA biological aspect of ancestor; IEA electronic annotation; ISO sequence orthology

Genes annotated directly (2):
- Bet1l (Bet1 golgi vesicular membrane trafficking protein-like): involved in, IBA; ISO
- Rab33b (RAB33B, member RAS oncogene family): involved in, IEA; ISO

GO term: regulation of retrograde vesicle-mediated transport, Golgi to ER
Any process that modulates the frequency, rate or extent of retrograde vesicle-mediated transport, Golgi to ER.
Identifier: GO:2000156
Synonyms: regulation of cis-Golgi to rough endoplasmic reticulum transport; regulation of cis-Golgi to rough endoplasmic reticulum vesicle-mediated transport; regulation of cis-Golgi to rough ER transport; regulation of cis-Golgi to rough ER vesicle-mediated transport; regulation of retrograde (Golgi to ER) transport; regulation of retrograde transport, Golgi to endoplasmic reticulum
Parent terms: is a regulation of vesicle-mediated transport
Regulates: regulates retrograde vesicle-mediated transport, Golgi to endoplasmic reticulum
